Organism: Canis lupus familiaris
Source: Gene Ontology annotations
Aspect: cellular component
Evidence codes: IBA biological aspect of ancestor; IEA electronic annotation

Genes annotated directly (3):
- RBBP4 (RB binding protein 4, chromatin remodeling factor): part of, IEA
- BACC1 (BPTF associated chromatin complex component 1): part of, IEA
- BPTF (bromodomain PHD finger transcription factor): part of, IEA; IBA

GO term: NURF complex
An ISWI complex that contains an ATPase subunit of the ISWI family (SNF2L in mammals), a NURF301 homolog (BPTF in humans), and additional subunits, though the composition of these additional subunits varies slightly with species. NURF is involved in regulation of transcription from TRNA polymerase II promoters.
Identifier: GO:0016589
Synonyms: nucleosome remodeling factor complex
Parent terms: is a ISWI-type complex
